Organism: Homo sapiens
Source: Human Phenotype Ontology gene annotations

Genes with this phenotype in their diseases (4):
- AGXT (alanine--glyoxylate aminotransferase): primary hyperoxaluria type 1 (OMIM:259900)
- SAMD9 (sterile alpha motif domain containing 9): normophosphatemic familial tumoral calcinosis (OMIM:610455, 8/8)
- LBR (lamin B receptor): Reynolds Syndrome (OMIM:613471)
- ENPP1 (ectonucleotide pyrophosphatase/phosphodiesterase 1): hypopigmentation-punctate palmoplantar keratoderma syndrome (OMIM:615522, 2/8)

Phenotype: Calcinosis cutis
Deposition of calcium in the skin.
Identifier: HP:0025520
Synonyms: Cutaneous calcification
Parent terms: is a Ectopic calcification
